Phenotype: abnormal epidermis morphology
Species: Xenopus laevis
Database: Xenbase phenotype annotations
Description: Any unspecified morphological anomaly of the epidermis, such as, for example, abnormal shape or colour.
Identifier: XPO:0101640
Synonyms: abnormal morphology of epidermis

Genes whose perturbation gives this phenotype (8):
- cdh3.L (cadherin 3 L homeolog): mRNA injection PMID:22328523
- cdh3.S (cadherin 3 S homeolog): mRNA injection PMID:22328523
- dsp.L (desmoplakin L homeolog): morpholino injection PMID:30935896; CRISPR PMID:30935896
- dsp.S (desmoplakin S homeolog): morpholino injection PMID:30935896; CRISPR PMID:30935896
- lif.L (LIF, interleukin 6 family cytokine L homeolog): mRNA injection PMID:30578761
- lif.S (LIF, interleukin 6 family cytokine S homeolog): mRNA injection PMID:30578761
- pard6b.L (par-6 family cell polarity regulator beta L homeolog): morpholino injection PMID:24204686
- pard6b.S (par-6 family cell polarity regulator beta S homeolog): morpholino injection PMID:24204686
